male breast cancer
Xenopus laevis, Alliance of Genome Resources disease annotations

A breast cancer that occurs in males.

Identifier: DOID:1614
Synonyms: malignant neoplasm of male breast
Parent terms: is a breast cancer; is a Male Breast Neoplasms
Evidence codes: IEA electronic annotation

Associated genes (3):
- chek2.L (checkpoint kinase 2 L homeolog): implicated via orthology, IEA based on CHEK2 (Hsa)
- vdr.L (vitamin D receptor L homeolog): implicated via orthology, IEA based on VDR (Hsa)
- vdr.S (vitamin D receptor S homeolog): implicated via orthology, IEA based on VDR (Hsa)
